Set: PDF
Species: Homo sapiens
Database: Harmonizome dataset Pathway Commons Protein-Protein Interactions
Description: peptide deformylase (mitochondrial). Protein synthesis proceeds after formylation of methionine by methionyl-tRNA formyl transferase (FMT) and transfer of the charged initiator f-met tRNA to the ribosome. In eubacteria and eukaryotic organelles the product of this gene, peptide deformylase (PDF), removes the formyl group from the initiating methionine of nascent peptides. In eubacteria, deformylation of nascent peptides is required for subsequent cleavage of initiating methionines by methionine aminopeptidase. The discovery that a natural inhibitor of PDF, actinonin, acts as an antimicrobial agent in some bacteria has spurred intensive research into the design of bacterial-specific PDF inhibitors. In human cells, only mitochondrial proteins have N-formylation of initiating methionines. Protein inhibitors of PDF or siRNAs of PDF block the growth of cancer cell lines but have no effect on normal cell growth. In humans, PDF function may therefore be restricted to rapidly growing cells. [provided by RefSeq, Nov 2008] (NCBI Entrez Gene Database, 64146)
Link: http://www.ncbi.nlm.nih.gov/gene/64146
Set type: interacting protein
Association: protein-protein associations from low-throughput or high-throughput protein-protein interaction data
Measurement: association by data aggregation

Genes (310):
A1CF ACLY ADD1 ADD3 AIMP1 AIMP2 ALYREF API5 ASF1A ASPH ATIC AUH BCLAF1 BUD23 BYSL C19orf53 CAPRIN1 CDC5L CHCHD1 COBLL1 CPSF1 CPSF2 CPSF6 CPSF7 CSDE1
CTNND1 DARS1 DAZAP1 DBR1 DDX1 DDX17 DDX18 DDX21 DDX3X DDX3Y DDX42 DDX5 DDX54 DDX6 DECR1 DHX15 DHX9 DIS3 DKC1 DNAJC9 DPY30 DRG1 DTYMK DUS3L EFTUD2
EHHADH EIF2S1 EIF2S2 EIF2S3 EIF3A EIF3F EIF4B EIF4G1 EIF4H ELAVL1 EMG1 EML4 EPB41L2 EPRS1 ERI1 EWSR1 EXOSC4 EXOSC6 FASTKD2 FBL FEN1 FN1 FUBP1 FUS FXR1
G3BP1 G3BP2 GAR1 GEMIN5 GTF2B GTF2E2 GTF2I GUF1 H1-0 H1-4 H3-3A H4C6 HDLBP HEXIM1 HEXIM2 HKDC1 HMGB1 HMGB2 HMGB3 HNRNPA0 HNRNPA1 HNRNPA2B1 HNRNPA3 HNRNPAB HNRNPD
HNRNPDL HNRNPF HNRNPH1 HNRNPH3 HNRNPK HNRNPL HNRNPLL HNRNPR HNRNPU HSPA1B HSPA8 HSPA9 IGF2BP1 IGF2BP2 IGF2BP3 IK ILF2 ILF3 KARS1 KHDRBS1 KHSRP KPNB1 LAD1 LDHA LIG3
LRPPRC LRRC59 LSM1 LSM14A LSM14B LSM2 LSM3 LSM6 LSM7 LUC7L LUC7L2 LYZ MAP4 MARCKS MARCKSL1 MARS1 MCM3 MCM5 MICU1 MOGS MPHOSPH10 MSH2 MSH6 MTREX NAA38
NELFB NFATC2IP NMT1 NOA1 NOB1 NOLC1 NONO NOP9 NPLOC4 NSUN2 NUCLEOLIN NUDT21 NXF1 PABPN1 PARP1 PBXIP1 PCBP1 PCBP2 PECR PEG10 PEG3 PES1 PLK1 POLD1 POLR1C
POLR2E POLR2H POLR3A POLRMT POP5 PPP1CA PRKDC PRPF19 PRPF31 PRRC2A PSPC1 PTBP1 PUF60 PUS7 QARS RARS1 RBM12 RBM14 RBM15 RBM19 RBM27 RBM39 RBM42 RBMX RECQL
RFC1 RFC4 RNMT RPL17 RPL22 RPL23 RPL23A RPL24 RPL26 RPL26L1 RPL3 RPL31 RPL35 RPL36A RPL38 RPL5 RPL8 RPP30 RPS10 RPS11 RPS12 RPS13 RPS14 RPS15A RPS17
RPS18 RPS2 RPS23 RPS24 RPS25 RPS26 RPS27 RPS28 RPS29 RPS3 RPS3A RPS4X RPS4Y2 RPS6 RPS7 RPS8 RRP12 RSL1D1 RTCB RTRAF SART1 SDAD1 SERBP1 SF3A3 SF3B1
SF3B3 SFPQ SGPL1 SLIRP SMARCC1 SMU1 SND1 SNRNP200 SNRPA1 SNRPB2 SNRPD1 SNRPD2 SNRPD3 SPATS2L SREK1 SRP14 SRP9 SRRT SRSF11 SRSF2 SRSF3 SRSF5 SRSF6 SRSF7 SSB
STRAP SUB1 SUPT5H SYNCRIP TAF15 TBL2 TFAM TFPI THRAP3 TIA1 TMEM214 TRA2B TRIM25 TRIM28 TRMT112 TRMT6 TRMT61A TSLIG2 TSLIG3A TSLIG3B TUBB U2AF1 U2AF2 UBAP2L USP10
USP39 USP7 XRCC5 XRCC6 XRN2 YTHDF2 ZC3H15 ZC3H4 ZNF787 ZRANB2
